Organism: Mus musculus
Source: miEAA, miRTarBase mature

microRNAs (4):
- mmu-miR-139-5p
- mmu-miR-466g
- mmu-miR-5135
- mmu-miR-665-3p

microRNA set: Nop9
